# rhombomere 2 mantle layer

Organism: Mus musculus
Source: Alliance of Genome Resources curated wild-type expression
Aspect: anatomical structure

Genes expressed here (2):
- Phox2b (paired-like homeobox 2b): (TS17, RNA in situ) PMID:16628617
- Tbx20 (T-box 20): (TS17, RNA in situ) PMID:11118890

Identifier: EMAPA:16928
Parent terms: part of rhombomere 2 lateral wall
